Disease: Anterior Cerebral Circulation Infarction
Species: Homo sapiens
Database: DisGeNET, curated associations
UMLS: C0393953
Class: Disease or Syndrome

Associated genes (5):
- CYBB (cytochrome b-245 beta chain): score 0.30; CTD; 1 papers
- FGF2 (fibroblast growth factor 2): score 0.30; CTD; 1 papers
- GPR17 (G protein-coupled receptor 17): score 0.30; CTD; 1 papers
- PLAT (plasminogen activator, tissue type): score 0.30; CTD; 1 papers
- SIRT1 (sirtuin 1): score 0.30; CTD; 1 papers
